microRNA: hsa-miR-3200-5p
Species: Homo sapiens
Database: ENCORI (starBase), predicted sites supported by Argonaute CLIP-seq

Targets (528):
MTMR12, STAM2, SLAMF6, EPRS1, ALG11, B4GALT6, SOS1, PIAS1, MOB1A, RPS6KA3, KCTD20, ABL2, TANC2, HEATR6, PRPS2, SLK, CLCN5, CREBRF, SLC30A1, RFFL, GOLGB1, JADE1, RBMX, GRPEL2, GALNT4,
ADAR, CDC42BPA, POLR1B, STXBP5L, UTP14C, ID1, HERC1, CYB5B, ZBTB44, CARNMT1, ANO5, SLC38A2, ANK2, SOCS5, DST, XIAP, ACSS2, ZC3H4, PHF20L1, MGAT4A, DDHD2, RYR2, PRICKLE1, N4BP1, DNAJC6,
PRRC2C, COLEC12, PDPN, SPOUT1, ANTXR1, ARFIP1, RALGAPB, CREBL2, BAZ2A, IST1, PPP1R12A, DOCK10, HSPB8, RAB3GAP1, SP2, MRTFB, ATG2B, TNPO1, B4GAT1, TMEM267, ZFC3H1, FZD3, TXNL1, ZYG11B, PTPN13,
ATAD5, SRSF2, TMOD2, PBRM1, G3BP1, IBTK, ACTR1B, PTEN, COBLL1, IQGAP1, ZBTB7A, ELAVL4, RBMS1, ROBO1, SMAD2, TMEM263, NCAPG2, ZZZ3, COL15A1, GPAM, CTNNBIP1, PIAS2, CCDC25, RPL7L1, CTBP2,
SENP6, SNTB2, ABCD3, ISCA2, MFHAS1, CPD, HAS2, PCGF5, POC1B-GALNT4, LANCL1, ARMH3, RNF19B, GATM, LCLAT1, ZNF827, NCOA3, KMT2A, CTNS, CTNNB1, YWHAH, LIN28B, TRIM33, ZC3H7A, MMP24, MKLN1,
TMEM87A, EPB41L3, NFAT5, RPRD2, CNOT6L, ARCN1, HOOK1, C22orf39, ATP2C1, DCBLD1, RSRC2, MAPK1IP1L, SDC2, PLXNA1, SPATA2, RNF144A, CHSY1, STX3, DCBLD2, DUS4L-BCAP29, UBXN4, KPNA3, WASHC4, GDA, UBE2R2,
TCF4, ACTN4, FBXW7, CAMLG, RB1, AC124312.1, SLC11A2, IDI1, NLGN1, RSL24D1, RBFOX1, MAT2B, ZC3H12C, IL6ST, SORT1, RC3H1, PWP1, LRRFIP2, BCAT1, NEMP1, SEC14L1, AK4, RICTOR, SP4, ACOX1,
CCNG2, TMEM123, ARIH1, RAD17, GRIN2A, WBP11, RASGRP1, ADAM17, PPM1B, TBL1X, LAMTOR1, TUBB6, YIPF6, STRBP, PCMTD1, TSPAN9, DTL, TMEM245, HELZ, AL445524.2, SLAIN2, HAPSTR1, LEMD3, LMO4, ARHGEF12,
DSE, ATF1, JCAD, CIP2A, TOR1AIP2, PBXIP1, POLK, RCOR1, ZNF629, FHIP2A, RAB3B, MAPK14, BNIP3L, KIDINS220, PPM1A, ADAMTS12, ARMC8, HYCC1, FGF7, MAGED1, MAML1, HDIP1, TFRC, NDFIP2, DLC1,
UBE2Q2, CKAP2L, PDHX, CCND2, HUWE1, USP38, MT1X, SNRPG, CDK6, NKRF, CAMK2A, SOX4, TP53BP1, CLOCK, RFC4, KDR, RAP1A, RCN1, TRPS1, PPWD1, CEP350, CACNA2D1, IGSF11, SIKE1, DPY30,
MAPRE2, EFCAB14, ARL5A, SACM1L, VPS26A, SPCS3, RLIM, ZC3HAV1, OSBPL1A, LOX, ASCC3, FOXRED2, UBN2, HDAC1, CLDN12, ITGA2, GTF3C4, MAN1A1, SERTAD2, CHP1, CILK1, AP001267.5, DPY19L4, MARCKS, FARP1,
PARP11, POGLUT1, CARD8, NFIB, CD53, RAC1, ITGA6, EBF3, HES1, TXNIP, SSBP2, PBX3, MDM4, CTDSPL2, SORL1, KDM6A, MESD, CTTNBP2NL, GOPC, TENT5A, ZRANB1, PDIK1L, CAPRIN1, AC015813.2, LAMA4,
ABHD17C, GPR161, VAV3, CXCL12, ZFP36L1, RFX7, TWF1, NRIP1, TRIM13, KLHDC3, ARF3, ATP8A1, GOLGA7, H2AZ2, TNKS, PLCH1, KCNC4, ALDH3A2, REEP3, GALNT10, WDR36, PAFAH1B2, BBX, CNOT7, ZFY,
TOP2B, NUP153, LCOR, ZDHHC21, ATXN1, QKI, ZNF175, EYA3, WWC2, NFE2L1, AMMECR1, NCBP3, FOXO1, SRSF1, NUCB2, HERC3, MXD4, ZNF24, SESN3, FAM241A, FNDC3B, NCSTN, GLS, TSHZ1, TMEM167B,
ZNF366, PRKAG2, IRF2BP2, MRPS2, LRRC1, DCUN1D3, RSL1D1, FRS2, TMEM38B, RALYL, PDCD6IP, TET2, RNF111, CPNE3, CETN3, RAB8B, SEC62, PROSER3, CBX5, RFC1, FGFRL1, SYNCRIP, REV3L, TOB1, WNT5A,
SAMD12, AL035078.4, SOWAHC, FAM8A1, KCNJ2, CAND1, VAPA, HELLS, ZNF529, TNRC6A, QSER1, PRDM2, MMP16, STAU2, PEX11A, HECTD1, DSTYK, PLEKHG1, ZIC2, PRLR, NCBP2, EEF2, CNTFR, RC3H2, KMT2C,
POFUT1, PRKAA1, MGA, PMP2, ABRAXAS1, TIA1, HTATSF1, ZNF33B, UBQLN4, LRP12, AL441992.2, ACSL6, EIF3L, CKAP2, DCLRE1B, TMEM170A, PFN2, AQP4, IARS1, ABI2, SIK3, TRIM22, HNRNPA2B1, SSH2, EPS15,
EMP1, RAB11FIP1, EGLN1, FAM120C, ERLIN1, YWHAB, CACNB4, ARID3B, SLC4A7, FLRT2, TENT4A, NDUFS1, ASXL2, UNC80, BMP2, MAP3K3, JADE2, UBR1, CDV3, YAP1, PXMP4, THRAP3, KPNA1, SREK1, ONECUT2,
PRKCI, NLE1, MTMR4, WDR26, VTI1A, TNFSF9, RASSF3, RCAN2, USP47, RGP1, STIL, FAM91A1, SPAG9, RPL37, TP53INP1, ARK2N, LONRF1, PPP1CB, AUTS2, NDRG3, RIMOC1, GAD2, MACIR, RIF1, DDX3X,
DDIT4L, AKT3, TMEM167A, GNA12, DYRK1A, TOR1B, ZNF717, SEL1L, PSME3, SERPING1, EXOC7, SIN3A, NCOA6, SAT1, DDX21, REST, NPTX1, TMEM181, DIDO1, LMBR1, HNMT, DDX60L, LUC7L3, UBL3, DEPDC1,
KCNRG, CBL, CPEB4, DYRK2, PPARGC1B, BCAP29, PTTG1, TCAF1, PTGS2, GPATCH2L, WHAMM, FAM168B, ACSL3, SCG5, HHIP, MBNL1, NAB1, LIN7C, JMJD1C, SMAD9, TGFBI, RNF13, ASPH, EPSTI1, OSGIN2,
AFF4, EDEM3, HEG1
